Induced myeloid leukemia cell differentiation protein Mcl-1 (MCL1)
Therapeutic Target Database, clinical trial target

Gene: MCL1
Synonyms: mcl1/EAT; Bcl2-L-3; Bcl-2-related protein EAT/mcl1; Bcl-2-like protein 3; BCL2L3
Class: B-cell lymphoma Bcl-2
Function: Mediates its effects by interactions with a number of other regulators of apoptosis. Isoform 1 inhibits apoptosis. Isoform 2 promotes apoptosis. Involved in the regulation of apoptosis versus cell survival, and in the maintenance of viability but not of proliferation.

Drugs by highest clinical status
Phase 2: Obatoclax (inhibitor)
Phase 1: AZD5991 (inhibitor); AMG 176 (inhibitor); PRT1419; ABBV-467; MIK665; AMG 397
Patented: PMID27744724-Compound-19 (inhibitor); Biphenyl carboxylic acid derivative 1 (inhibitor); Biphenyl carboxylic acid derivative 2 (inhibitor); PMID27744724-Compound-Fomula2 (inhibitor); Indole-based analog 1 (inhibitor); PMID27744724-Compound-4 (inhibitor); PMID27744724-Compound-13 (inhibitor); PMID27744724-Compound-5 (inhibitor); PMID27744724-Compound-3 (inhibitor); PMID27744724-Compound-29 (inhibitor); PMID27744724-Compound-23 (inhibitor); PMID27744724-Compound-28 (inhibitor); PMID27744724-Compound-20 (inhibitor); PMID27744724-Compound-22 (inhibitor); PMID27744724-Compound-6 (inhibitor); PMID27744724-Compound-26 (inhibitor); PMID27744724-Compound-27 (inhibitor); Indole-based analog 2 (inhibitor); PMID27744724-Compound-10 (inhibitor); PMID27744724-Compound-21 (inhibitor); Indole-based analog 3 (inhibitor); PMID27744724-Compound-18 (inhibitor)
Withdrawn from market: BITHIONOL (inhibitor)
Terminated: Sch-45752 (inhibitor)
Investigative: ALTENUSIN (inhibitor); GNF-PF-1591 (inhibitor); SULFURETIN (inhibitor); GNF-PF-3955 (inhibitor); EU-517 (inhibitor); ROSMARINIC ACID (inhibitor); GNF-PF-5134 (inhibitor); NSC-180246 (inhibitor); NSC-66209 (inhibitor); TW-37 (inhibitor); QEDIIRNIARHLAQVGDSMDR (inhibitor); MORIN (inhibitor); AMENTOFLAVONE (inhibitor)
